Organism: Homo sapiens
Source: Enrichr library Rare Diseases GeneRIF ARCHS4 Predictions
Set type: genes associated with a disease
Resource: https://www.ncbi.nlm.nih.gov/gene/about-generif

Genes (200):
ADAMTS7, NIBAN2, PRRC2A, UPF1, KIRREL1, VASN, NCOR2, MPRIP, POFUT2, TTYH3, HCFC1, PIEZO1, MXRA8, SORBS3, LRP5, MAN1B1, PLCG1, COL1A1, NFATC4, WIZ, LLGL1, MRC2, COL5A2, COL6A2, HDLBP,
MFGE8, LMNB2, LTBP3, TRAF7, ABL1, TEAD3, TRIM28, GANAB, SDF4, PTK7, ATXN2L, AKT1S1, PCOLCE, NID1, NACC1, LAMC1, RHBDF1, AP3D1, SIN3B, CD276, U2AF2, PDGFRB, PLXNB2, PIK3R2, STRN4,
SEC61A1, ZBTB12, HEG1, MARVELD1, BAG6, POLR2A, IGFBP4, ERF, FLNA, LASP1, ZC3H7B, SLC39A7, RP11-958N24.1, ATN1, CARM1, TRIO, RAI1, NFE2L1, NLGN2, TIMP2, ACIN1, SLC4A2, COL16A1, DAPK3, SNX33,
PRKCSH, SCARF2, PXDN, LMNA, LZTS2, TNRC18, ARHGEF17, SBF1, SURF4, RAB11FIP5, RUSF1, LRP1, ARHGAP35, SHC1, ANKRD52, BTBD2, CUL7, GCN1, ACTN4, SCRIB, SH3PXD2A, LAMB1, FKBP10, SEC16A, INTS1,
KDM5C, DYNC1H1, SUPT6H, CDC42EP1, RRBP1, DVL3, SLC12A4, LAMB2, ECE1, PRR12, CNOT12, SKI, TRAM2, CD151, WNT5B, TAOK2, BCAR1, PTPRS, NDST1, CLPTM1, HNRNPUL1, EPHB4, MYH9, COL1A2, MYO1C,
CHPF, GALNT2, SERPINH1, PLXNA1, MOGS, KHSRP, P3H3, CAVIN1, MAP4, SYDE1, ATRN, COL6A1, EVC, MEGF8, MGAT4B, TPM4, CDC42BPB, B4GALT2, EFEMP2, TSPAN9, SELENON, CENPB, COL18A1, APP, RCN3,
GPC1, FN1, GPR107, CHPF2, EIF4G1, ACTN1, SCAF1, PTBP1, SMG5, KANK2, CIC, ITGB5, PHRF1, GTF3C1, COL12A1, EXT1, EHD2, FSTL1, TMEM184B, MLLT1, SH3PXD2B, DAB2IP, CKAP4, ADGRA2, GBF1,
PARVA, LOXL2, SH3BP4, CTNNA1, CTIF, TEAD1, ARFGAP1, CD248, INPPL1, BCL9L, FAM168B, PRRC2B, PLOD1, NOMO1, PTPN23, AKT1, FBXL19, COL5A1, LOXL1, DAG1, PTMS, EMILIN1, UBA1, TMEM63B, GAS6

Gene set: Lambdoid synostosis
